# PMC10168696-elife-81370-supp5.xlsx-cord Up Flow dow-Unnamed 0

Organism: Homo sapiens
Source: Enrichr library Rummagene signatures
Set type: gene sets mined from supplementary tables of open-access papers
Resource: https://rummagene.com/

Labelled up (594):
CD99L2, GRAMD1A, NLK, MS4A6A, DNAAF9, USP11, ALKBH7, LPCAT2, GADD45B, BACH1, YPEL2, RPL15, MRTFB, CDKN1C, CTSZ, TSPAN31, SAMD12, RPL3, IL3RA, HOXB2, VWF, XYLT1, YPEL3, HOXA10, MTUS1,
ZNF462, FBXO4, EFEMP1, ZBTB34, CREB3L2, EGR1, GOLGA2, HEXA, HIPK1, ZNF292, PPP1R15A, ACAD10, CCDC80, WSB1, DOCK9, SNX30, MIDN, CLASP1, PKP4, KLHDC8B, PTK7, KDM5A, IGSF8, HP1BP3, PLEKHG2,
VMP1, PSKH1, TRO, SLC45A4, VLDLR, CIRBP, AGL, NLRC3, TRAPPC6A, GPR137B, N4BP1, ERG, ANTXR1, EVI2B, SORBS2, DDX5, SMARCA1, AAR2, H1-10, ZCCHC14, JUNB, GMCL1, LRMDA, CNTNAP3C, ZBTB42,
SDC4, MAP3K13, ABHD14B, CXCL2, FAM117B, PDE5A, GPR155, ZDBF2, DGCR2, EML3, ABAT, MAFK, TRIM44, CALD1, TEF, EDN1, BMP4, ABLIM1, PRKAB1, ZNF532, LRRC32, IL1RAP, SERTAD4, NDEL1, YPEL5,
YIPF2, NFIC, FBXL14, ZFAND5, ENO3, YIPF6, TMEM184A, ERF, IST1, PPARA, FAT4, ACADS, ARL8A, CHMP4BP1, SEMA6D, ATP7A, ANKRD37, SERTAD3, ZBTB37, LRIG1, PPP2R5A, ANKMY1, BMP2, MYO1D, VGLL3,
ETNK2, SLC37A3, LDLRAD3, PCK2, SMOC1, ITM2C, FCGRT, PBLD, BBLN, NUAK1, FKBP9, AIG1, STAMBP, BNIP2, KIAA0319L, PRKD1, NFATC2, KLHL20, ARHGEF26, ZNF704, FHL1, RAB20, GABARAPL1, TBC1D8B, SLC1A4,
BCL2, ACER2, BACE2, TAF7, ANKRD50, INHBA, IRS2, ARHGEF37, PRKG1, LCORL, CSNK1D, TMEM268, TCEAL3, TNFRSF21, ACBD3, LDAF1, SVIL, FAM174A, VPS51, FLOT2, SAMD9L, NEXN, ZSWIM4, CCDC57, SLC2A10,
ZNF516, PTPRN2, HOOK3, TMEM216, MAGI1, FNDC3B, TBC1D9B, TCEAL5, ETFBKMT, EFNA1, MAP4K3, MAML2, OCLN, ASH2L, PCMTD2, AGO4, RPS6KA2, GABARAPL2, EXT1, ARHGEF9, TLE2, RSAD2, OFD1, CLCF1, HEMK1,
XBP1, SRSF5, ZNF653, CDC42EP5, SLC44A5, GPATCH2L, USP27X, HIVEP1, PLSCR1, ATRN, SLC2A1, WIPF1, WWP1, KDM3A, YPEL1, EPN2, MLLT6, LDLRAD2, APBA1, DNAL1, ARID3B, ITPKC, MEGF6, PPP1R3B, LIMCH1,
NALCN, PCDH18, TMEM140, DCUN1D3, GBP2, CTSO, LCAT, RARS2, FBLN1, EMILIN2, MYADM, STX11, TRAF1, MAST4, CAMTA1, HDAC7, GPATCH8, PGAP3, PDE1C, TMEM204, B2M, CRIM1, AGA, LONRF1, ZNF346,
ARSG, PDGFC, TAF10, PATJ, PIBF1, OS9, TMEM185A, R3HDM4, SLC11A2, MYCBP2, KRABD5, RUNDC1, RHOB, SLC46A1, CXCL3, ZNF365, COG6, CNTNAP3, GPR161, INSIG2, CCDC149, OSBPL2, NEK6, MAGED2, SLC66A2,
CPXM1, ZDHHC14, H6PD, JUN, MFGE8, TMEM135, CTNNB1, SLC38A10, IFT122, AMOTL2, TIMP3, CNTNAP3B, ERLEC1, FILIP1, TMEM170B, GBP1, CXCL11, APCDD1, ID2, EFCAB14, SYNGR2, TGFBR1, PLEKHA5, NOXA1, NINL,
MAP3K3, SLC25A4, TMEM254, ETV6, TRAF5, HES1, UVRAG, CADM4, KLF6, FREM1, SLC35E1, RLF, OTUD5, BTD, TMEM128, ID3, ADCY6, MARK1, RRBP1, PDZD2, SYDE2, CASP1, MAN2B1, ATXN1, CHMP4B,
GRK2, RUSF1, DACT3, RERE, ALG13, BRSK2, TIAM2, BCL2L2, AMOT, SELE, IDS, CTSS, CHD6, DOCK1, SUMF1, EXOC6, CCL2, COG3, FOXO1, LSAMP, RASAL2, HGSNAT, BCR, CYSLTR2, PDLIM1,
MLF1, DENND2B, CFAP410, SBNO2, ZNF329, ARSB, DLC1, DUSP6, CDK13, PDK3, CYP27A1, GBP3, ZNF791, REXO5, POFUT4, MYO1F, BNIP3L, CD34, FGFRL1, HDAC4, PHKA2, LAMB1, MEF2D, INTU, CSRNP1,
BCOR, GMCL2, PAM, RND1, ZNF12, FHIP2B, GALNT18, RBM24, CACNA1H, PABPC4L, GAB4, PDGFD, DENND3, PECAM1, CNTRL, SLC39A9, BICRA, CXCL1, HERC1, ABCA1, TSC22D2, PLD3, MAFF, RGS3, MOAP1,
TCF7, TCEA2, CLN8, PPP1R15B, AASS, PRSS12, TMCC2, SIPA1L2, RPS6KA5, MARVELD2, NCSTN, MS4A6E, CBX4, MCEE, LEPROTL1, CHD2, JARID2, KIAA1328, SUCO, SLC22A23, PLPP5, CHSY3, MAN2B2, NHS, PSAP,
CD200, SLC35H1, CCN2, RANBP17, CD83, NAALADL2, NOCT, HIF1AN, SHROOM3, IGF1R, DUSP8, TTC3, ARHGAP28, HNMT, SULT1C3, RASD1, PPM1H, MOB3C, TPRG1L, NR1D2, CMPK2, PPP3CA, PXDC1, GPR146, BLCAP,
FKBP1C, SH3BP4, MED30, MXI1, B4GALT4, FBXL17, PDE4B, ATP7B, AXIN2, CCDC24, GCA, RFX2, ENPP2, DMPK, RBM4, MOV10L1, PAIP2, ZFP36, PPM1K, BACH2, CBLB, HMCN2, FAM114A2, SCAI, MAP3K7CL,
TPD52, SDE2, OLFML3, LBH, SOD2, TMEM231, GALNT15, FBH1, EDC3, AUTS2, GUCY1A2, BMX, MTMR10, ACSM3, PALMD, PRPF40B, NALF1, SPTY2D1, NXPH3, ENG, TMEM98, SGIP1, PTPN21, FZD1, CD36,
ZNF395, TMEM134, PDE6B, SELENOP, MECOM, EIF2AK3, TGOLN2, SELENOS, CCN1, CNOT6L, GABARAPL3, ZDHHC23, VPS9D1, UGCG, KLHL26, COLEC12, DIP2C, MAGEE1, PJA2, TBC1D15, SPECC1, NLRX1, XPA, ADSS1, PTPRS,
NUDT3, USE1, TPBG, BSDC1, MSR1, CISH, ATOSA, TACSTD2, PHKB, KDM6B, ARHGAP12, BCL2L11, GASK1B, NUAK2, FLNB, ULK2, LMBR1L, DENND5B, CTDSP2, ING1, PPM1M, COL4A1, VPS13C, FZD8, USP19,
PARP16, IER3, KLHDC2, ARMH4, ZNF827, BET1L, ARHGAP1, AKT3, GRIK4, FKBP1A, SYVN1, SULT1C4, ARL5A, GAB2, TRAPPC12, PHF10, MAP1LC3A, ACTR1B, HSPG2, MED12, GRK5, CSGALNACT2, ZBED6, RNASET2, SAMD4A,
RASSF4, LEPROT, KCNJ15, LYPD6, RAB11FIP1, TPM1, MTSS1, EHD3, SEC63, KAZALD1, GPR107, SHF, ANKRD6, FAM234B, BMP6, NT5C2, COG7, NOP53, FBXO32

Study: PMC10168696
